# nephronophthisis 14

Organism: Homo sapiens
Source: Alliance of Genome Resources disease annotations
Evidence codes: IAGP association of genotype and phenotype

A nephronophthisis that has material basis in homozygous mutation in the ZNF423 gene on chromosome 16q12.1.

Associated genes (1):
- ZNF423 (zinc finger protein 423): implicated, IAGP

Identifier: DOID:0111122
Synonyms: NPHP14
Parent terms: is a Joubert syndrome; is a nephronophthisis
